# Mahvash disease

Organism: Xenopus tropicalis
Source: Alliance of Genome Resources disease annotations
Evidence codes: IEA electronic annotation

An endocrine pancreas disease characterized by pancreatic alpha cell hyperplasia, pancreatic neuroendocrine tumors and increased serum glucagon levels that has material basis in homozygous or compound heterozygous inactivating mutation of the GCGR gene on chromosome 17q25.3.

Associated genes (1):
- gcgr (glucagon receptor): implicated via orthology, IEA based on GCGR (Hsa), Gcgr (Mmu)

Identifier: DOID:0112306
Synonyms: alpha-cell hyperplasia with glucagonemia; GCGR-RELATED CONDITION; GCGR-related hyperglucagonemia; MVAH; nesidioblastosis, alpha cell hyperplasia, microglucagonoma, and nonfunctioning islet cell tumor
Parent terms: is a autosomal recessive disease; is a endocrine pancreas disease
